Organism: Danio rerio
Source: Gene Ontology annotations
Aspect: molecular function
Evidence codes: ISS sequence or structural similarity

Genes annotated directly (1):
- meaf6 (MYST/Esa1-associated factor 6): contributes to, ISS

GO term: histone H4K12 acetyltransferase activity
Catalysis of the reaction: acetyl-CoA + histone H4 L-lysine (position 12) = CoA + histone H4 N6-acetyl-L-lysine (position 12).
Identifier: GO:0043997
Synonyms: histone acetylase activity (H4-K12 specific); histone acetyltransferase activity (H4-K12 specific); histone H4-K12 acetyltransferase activity; histone lysine N-acetyltransferase activity (H4-K12 specific)
Parent terms: is a histone H4 acetyltransferase activity
